# decreased bone mineral density

Organism: Rattus norvegicus
Source: Rat Genome Database, Mammalian Phenotype annotations

reduction in the quatitative measurment value of mineral content of bone; BMD is used as an indicator of bone strength used as a measure of structural strength and screen for osteoporosis; bone mineral density is the ratio of bone mineral content to bone size

Genes whose perturbation gives this phenotype (1):
- Lepr (leptin receptor): PMID:26537785

Identifier: MP:0000063
Synonyms: decreased BMD; decreased bone density; reduced BMD; reduced bone density; reduced bone mineral density
Parent terms: is a abnormal bone mineral density
